Organism: Caenorhabditis elegans
Source: Alliance of Genome Resources curated wild-type expression

Genes expressed here (4):
- dpy-11 (Thioredoxin-related transmembrane protein 1): (Nematoda Life Stage, in situ reporter) PMID:11874914
- eff-1 (Protein kinase domain-containing protein): (Nematoda Life Stage, in situ reporter) PMID:11879640
- mab-20 (Semaphorin-2A): (Nematoda Life Stage, in situ reporter) PMID:10648234
- plx-1 (Sema domain-containing protein): (Nematoda Life Stage, in situ reporter) PMID:15073148; (Nematoda Life Stage, in situ reporter) PMID:11959816

Further genes annotated to more specific terms (1):
lin-29

Structure: R1_hyp
Ray 1 hypodermal cell, fuses with other ray hypodermal cells to form the tail seam.
Identifier: WBbt:0004807
Parent terms: is a set precursor
Child terms with annotated genes: R1R_hyp (1)
